Organism: Rattus norvegicus
Source: Alliance of Genome Resources disease annotations
Evidence codes: IEA electronic annotation

Associated genes (1):
- Ttc8 (tetratricopeptide repeat domain 8): implicated via orthology, IEA based on TTC8 (Hsa), Ttc8 (Mmu)

Disease: Bardet-Biedl syndrome 8
A Bardet-Biedl syndrome that has material basis in homozygous mutation in the TTC8 gene on chromosome 14q31.
Identifier: DOID:0110130
Synonyms: BBS8
Parent terms: is a Bardet-Biedl syndrome
